mRNA cleavage factor complex
Bos taurus, Gene Ontology annotations

Any macromolecular complex involved in cleavage or polyadenylation of mRNA molecules.

Identifier: GO:0005849
Parent terms: is a nuclear protein-containing complex
Child terms with annotated genes: mRNA cleavage and polyadenylation specificity factor complex (16); mRNA cleavage stimulating factor complex (2)
Aspect: cellular component
Evidence codes: IBA biological aspect of ancestor; IEA electronic annotation; ISS sequence or structural similarity

Genes annotated directly (5):
- CLP1 (cleavage factor polyribonucleotide kinase subunit 1): part of, IEA
- CPSF6 (cleavage and polyadenylation specific factor 6): part of, IEA; ISS
- CPSF7 (cleavage and polyadenylation specific factor 7): part of, IEA
- NUDT21 (nudix hydrolase 21): part of, IEA; ISS; IBA
- PCF11 (PCF11 cleavage and polyadenylation factor subunit): part of, IEA; IBA

Further genes annotated to more specific terms (15):
CPSF1, CPSF2, CPSF3, CPSF4, CSNK1A1, CSTF1, CSTF2, CSTF3, E1BAB2, LOC112445820, SSU72, SYMPK, TUT1, WDR33, ZC3H3
